# regulation of axon extension involved in regeneration (GO:0048690)

Organism: Caenorhabditis elegans
Source: WormEnrichr library GO Biological Process 2018
Set type: genes annotated to a Gene Ontology biological process

Genes (10):
- mek-1 (Dual specificity mitogen-activated protein kinase kinase mek-1)
- efa-6 (Exchange factor for Arf-6)
- dlk-1 (Mitogen-activated protein kinase kinase kinase dlk-1)
- mak-2 (MAP kinase-activated protein kinase mak-2)
- pmk-3 (Mitogen-activated protein kinase pmk-3;mitogen-activated protein kinase)
- cebp-1 (CCAAT/enhancer-binding protein homolog 1)
- vhp-1 (Tyrosine-protein phosphatase vhp-1;protein-tyrosine-phosphatase)
- mlk-1 (Mitogen-activated protein kinase kinase kinase mlk-1)
- mkk-4 (MAP kinase kinase mkk-4)
- rpm-1 (E3 ubiquitin-protein ligase rpm-1)
